Disease: Waisman syndrome
Species: Homo sapiens
Database: DisGeNET, all sources
UMLS: C0796195
Class: Disease or Syndrome

Score 0.3 or more (1):
RAB39B

Score below 0.1, mostly text-mined (9):
- KRT4 (keratin 4)
- KRT13 (keratin 13)
- KRT7 (keratin 7)
- MAPK8 (mitogen-activated protein kinase 8)
- PTPN11 (protein tyrosine phosphatase non-receptor type 11)
- IVNS1ABP (influenza virus NS1A binding protein)
- PHGDH (phosphoglycerate dehydrogenase)
- XAF1 (XIAP associated factor 1)
- KRT126P (keratin 126, pseudogene)
